GO term: L-tyrosine transmembrane import into vacuole
Species: Candida albicans SC5314
Database: Gene Ontology annotations
Description: The directed movement of L-tyrosine into the vacuole across the vacuolar membrane.
Identifier: GO:0090514
Parent terms: is a tyrosine transport; is a amino acid transmembrane import into vacuole; is a L-alpha-amino acid transmembrane transport
Aspect: biological process
Evidence codes: IEA electronic annotation

Genes annotated directly (1):
- CAALFM_C604110WA (aspartate/glutamate transporter): acts upstream of or within, IEA
